# trans-Lutein

Organism: Homo sapiens
Source: DSigDB
Evidence: text mining of abstracts

Genes named with it (81):
- SCARB1 (scavenger receptor class B member 1): PMID 21619714, 23125440, 23562302, 24642187, 23427331, 23891863
- HBB (hemoglobin subunit beta): PMID 23140023, 23783354, 20678465, 24486304, 22764054
- CYGB (cytoglobin): PMID 23061482, 21414371, 22623516, 23075035, 25035981, 24595621
- SPX (spexin hormone): PMID 22860767, 21571542, 23149457, 20615387, 21436613, 24117924
- RHOD (ras homolog family member D): PMID 21514379, 22211688, 23331307, 21791197, 20942439, 22899456
- ABCA1 (ATP binding cassette subfamily A member 1): PMID 23533312, 23533312, 24267661, 24346170, 23852435, 23404124
- INS (insulin): PMID 22575037, 24826034, 21930306, 20036322, 22089895, 23852435
- DEFA1 (defensin alpha 1): PMID 22533968, 21115796, 20566564, 20731353, 23400702
- SLC7A1 (solute carrier family 7 member 1): PMID 21421424, 23832668, 21964550, 23702818, 20551713, 20229275
- SLC52A2 (solute carrier family 52 member 2): PMID 20882331, 20640472, 20400528, 21944876, 22420775, 22363234
- AURKB (aurora kinase B): PMID 20819240, 22463591, 22313606, 20237770, 20541543, 21750018
- HEBP1 (heme binding protein 1): PMID 24697694, 21919437, 24157545, 24520374, 25028796, 24839356
- ROS1 (ROS proto-oncogene 1, receptor tyrosine kinase): PMID 24613837, 23533312, 22652410, 20347963, 23107681, 21167020
- LHX2 (LIM homeobox 2): PMID 23650855, 24821450, 23865801, 20446691, 24163008, 21488646
- LDHA (lactate dehydrogenase A): PMID 22778115, 25020558, 19800903, 24120987, 24219281
- TAOK1 (TAO kinase 1): PMID 22791163, 23852435, 24061349, 24760606, 21625550, 24563435
- ACKR5 (atypical chemokine receptor 5): PMID 23154578, 23154578, 24860243, 24932918, 21365995, 24151629
- PLOD1 (procollagen-lysine,2-oxoglutarate 5-dioxygenase 1): PMID 21388114, 22245415, 23837465, 22586075, 24852455
- CFB (complement factor B): PMID 22032127, 22720602, 21361006, 23822651, 24117924, 24061656
- ISYNA1 (inositol-3-phosphate synthase 1): PMID 23677863, 20491642, 20726230, 20838567, 19900500, 22531693
- MTOR (mechanistic target of rapamycin kinase): PMID 20345188, 22412808, 25026001, 20629859, 24579078, 24491731
- NFKB2 (nuclear factor kappa B subunit 2): PMID 24479616, 20521980, 21625550, 24839356, 23205576, 19784539
- GCK (glucokinase): PMID 22633187, 24287660, 22071840, 23760030, 24451130, 21800039
- HPD (4-hydroxyphenylpyruvate dioxygenase): PMID 23893910, 23796723, 20016945, 20657737, 23717606, 21689410
- CASP9 (caspase 9): PMID 21855911, 24244811, 22899456, 23432584, 22978712, 20951131
- IL1B (interleukin 1 beta): PMID 20601055, 19551842, 20521980, 20457205, 19906891, 24151629
- BCL2 (BCL2 apoptosis regulator): PMID 23573146, 21855911, 22859062, 21371530, 23347444, 24692716
- IL6 (interleukin 6): PMID 20546071, 22273061, 24985027, 22978480, 20003624, 20678906
- REXO1L1P (REXO1 like 1, pseudogene): PMID 20549230, 20417985, 21341544, 21247658, 21647668, 24859709
- EVA1C (eva-1 homolog C): PMID 21594623, 22737218, 23271125, 24584513, 24751940, 20221629
- CYP2B6 (cytochrome P450 family 2 subfamily B member 6): PMID 21450689, 21414371, 22786888, 22513258, 22897793, 22154923
- SOD1 (superoxide dismutase 1): PMID 21295293, 24767066, 24555332, 22619973, 23993264, 20825039
- RHO (rhodopsin): PMID 24613837, 21747917, 23331279, 22067014, 24508218, 22753123
- CFH (complement factor H): PMID 24346170, 21670343, 21816153, 21139980, 22732187
- POLD4 (DNA polymerase delta 4, accessory subunit): PMID 23533312, 21919437, 22211877, 23299493, 22524841, 21625550
- GLI2 (GLI family zinc finger 2): PMID 22953813, 20573495, 21625550, 24891766, 19157829, 19784539
- ATP4A (ATPase H+/K+ transporting subunit alpha): PMID 22248212, 23331307, 23373661, 23373661, 21104180, 23420329
- PPARG (peroxisome proliferator activated receptor gamma): PMID 21512228, 24479616, 20601055, 23738034, 20154154, 23746934
- MPO (myeloperoxidase): PMID 24570293, 21541689, 22652410, 23961129, 20681642, 22138149
- TNF (tumor necrosis factor): PMID 20003624, 24397403, 22365613, 23452546, 20573495, 21621527
- FES (FES proto-oncogene, tyrosine kinase): PMID 22711132, 24151908, 24681801, 24941033, 24941033, 20842364
- DECR1 (2,4-dienoyl-CoA reductase 1): PMID 21414371, 22429403, 22302003, 23253483, 22008307, 22889596
- EPHB2 (EPH receptor B2): PMID 21919437, 22211877, 23299493, 22889596, 23715867
- APEX1 (apurinic/apyrimidinic endodeoxyribonuclease 1): PMID 21520821, 24037781, 24407512, 20063044, 21915362, 21979138
- MATN1 (matrilin 1): PMID 20303609, 20645653, 22623304, 21098670, 20560544
- LCN1 (lipocalin 1): PMID 20362434, 23091348, 21239236, 23299493, 20980685
- RNASEH2A (ribonuclease H2 subunit A): PMID 22428131, 23533312, 21031628, 20541543, 21078541
- PRDX2 (peroxiredoxin 2): PMID 20632327, 21668606, 22579005, 25028796, 24393168
- PHETA1 (PH domain containing endocytic trafficking adaptor 1): PMID 23352176, 21314709, 22903040, 23543147, 19888619, 21908473
- SLC26A1 (solute carrier family 26 member 1): PMID 24865317, 24595621, 21919437, 24157545, 23901249
- CBL (Cbl proto-oncogene): PMID 24206693, 22707263, 24036327, 20702748, 21625550, 23746934
- SERPINA1 (serpin family A member 1): PMID 20499266, 23505020, 22286029, 21322544, 21957063
- IRF6 (interferon regulatory factor 6): PMID 20546071, 23571326, 23615426, 20601055, 24520374, 22040935
- CYP2C8 (cytochrome P450 family 2 subfamily C member 8): PMID 20819240, 21414371, 23909729, 23909729, 21332829, 19794152
- ATP8A2 (ATPase phospholipid transporting 8A2): PMID 20943253, 22900140, 24664203, 20357135, 20149129, 20871100
- TUBE1 (tubulin epsilon 1): PMID 20820671, 23638298, 24013792, 22178979, 22718574, 24393168
- GPX1 (glutathione peroxidase 1): PMID 22865447, 23078295, 20036322, 21167020, 21411076, 22935319
- NPDC1 (neural proliferation, differentiation and control 1): PMID 21593031, 22286029, 21322544, 23543514, 24318424
- OPTN (optineurin): PMID 20053988, 21747749, 21908944, 21908944, 23452546, 20573495
- MMP2 (matrix metallopeptidase 2): PMID 23122140, 24163760, 23738034, 24860243, 20803418, 23841278
- BBS9 (Bardet-Biedl syndrome 9): PMID 23116802, 22365715, 23160982, 20229005, 20229508, 22226560
- CASP3 (caspase 3): PMID 22778799, 20420432, 23122140, 24300531, 22263789, 21371530
- GYPE (glycophorin E (MNS blood group)): PMID 19885651, 20645653, 24333579, 21669001, 20560544
- HSD11B1 (hydroxysteroid 11-beta dehydrogenase 1): PMID 24068631, 24744306, 23128450, 21776466, 20574027, 23543514
- RUNX2 (RUNX family transcription factor 2): PMID 24282164, 21243360, 22911237, 25034662, 24196405, 23524669
- MAPK3 (mitogen-activated protein kinase 3): PMID 23431043, 24310731, 22313606, 21128180, 21625550, 24668641
- HMOX1 (heme oxygenase 1): PMID 24323485, 20726230, 21919437, 20838567, 22419743, 24157545
- VEGFA (vascular endothelial growth factor A): PMID 20156703, 23954354, 23219692, 23677863, 21855911, 21779563
- BDNF-AS (BDNF antisense RNA): PMID 21115268, 22211688, 22144984, 20162412, 24326685
- PPP4R3B (protein phosphatase 4 regulatory subunit 3B): PMID 24306494, 23122232, 23794103, 24718783, 24014574
- TRAPPC9 (trafficking protein particle complex subunit 9): PMID 22483736, 25027489, 21121265, 23644932, 21670343, 21689410
- KRT6B (keratin 6B): PMID 22172739, 23887386, 24865317, 24774064, 23811063
- BCO2 (beta-carotene oxygenase 2): PMID 24982131, 21247174, 24449471, 23125440, 24346170, 20122251
- TAS2R62P (taste 2 receptor member 62, pseudogene): PMID 22236032, 21399978, 21056542, 24445618, 19767125, 24727864
- CDT1 (chromatin licensing and DNA replication factor 1): PMID 22363234, 20939821, 20645919, 20645919, 20645919, 20645919
- BCO1 (beta-carotene oxygenase 1): PMID 21750696, 21247174, 21091228, 23134893, 24586510, 23125440
- HSD17B6 (hydroxysteroid 17-beta dehydrogenase 6): PMID 21573686, 21571951, 24737060, 20871100, 24300993, 22019553
- TYRP1 (tyrosinase related protein 1): PMID 22930247, 24246722, 24521161, 22775220, 20796192
- MMP9 (matrix metallopeptidase 9): PMID 22953813, 23431043, 24310731, 24310731, 22486775, 24891766
- GP6 (glycoprotein VI platelet): PMID 24157262, 21462325, 20053988, 21091228, 23160179, 23125440
- LYZ (lysozyme): PMID 20843851, 21048952, 20151818, 22110579, 24078613, 23473548
